# Daidzein

Organism: Homo sapiens
Source: miEAA, SM2miR mature

microRNAs (2):
hsa-miR-148a-3p hsa-miR-328-3p
